Connexin-30 (Cx30)
Therapeutic Target Database, literature-reported target

Gene: GJB6
Synonyms: Gap junction beta-6 protein
Class: Gap junction-forming connexin
Function: One gap junction consists of a cluster of closely packed pairs of transmembrane channels, the connexons, through which materials of low MW diffuse from one cell to a neighboring cell.

Drugs by highest clinical status
Investigative: octanol (inhibitor)
